Organism: Xenopus tropicalis
Source: Alliance of Genome Resources disease annotations
Evidence codes: IEA electronic annotation

Associated genes (1):
- myo7a (myosin 7a): implicated via orthology, IEA based on MYO7A (Hsa), Myo7a (Rno)

Disease: Usher syndrome type 1B
An Usher syndrome type 1 that has material basis in homozygous or compound heterozygous mutation in the MYO7A gene on chromosome 11q13.
Identifier: DOID:0070655
Synonyms: USH1B; Usher syndrome type IB
Parent terms: is a Usher syndrome type 1
